Organism: Candida albicans SC5314
Source: Gene Ontology annotations
Aspect: biological process
Evidence codes: IMP mutant phenotype

Genes annotated directly (2):
- SSY1 (Ssy1p): acts upstream of or within, IMP PMID:16227594
- CSH3 (Csh3p): acts upstream of or within, IMP PMID:16227594

Further genes annotated to more specific terms (261):
SCH9, FGR32, CEK2, SEH1, NPR2, ZCF11, SAK1, BNA4, BNI4, CAALFM_C300790WA, POP2, RCK2, STE13, CAALFM_C111120CA, DAC1, TPI1, MRP2, FGR27, FGR16, MIG2, CDC39, DCK1, SOG2, FCR1, FGR2,
GPA2, FGR29, CAALFM_CR08430WA, REP1, IMH3, RTA4, CYR1, PLD1, SSU1, KAR3, TYE7, EFG1, GUP1, HEX3, PEP8, RPL16A, FGR3, FGR41, APG7, NDH51, CAALFM_C110710CA, GTR1, RIM9, FGR46, ESS1,
FET31, FET3, IAH1, NGS1, ATG11, ENP1, FGR39, GCN4, TOP2, MNN2, IPT1, ATG18, TSC2, SHA3, SUR7, CDC14, FCY2, CZF1, FGR13, ECM29, FGR12, LIP5, ESC4, SYG1, FGR22,
HSL1, PES1, CEK1, VID27, GIR2, PHHB, AUT7, NOC2, BIG1, CAALFM_C305450CA, PSD1, SEF1, CAALFM_C602980CA, ATG13, CAALFM_C503480CA, FGR28, SMF11, REG1, APM1, ASC1, FET34, SPT5, CFL1, YTM1, FGR6-10,
STE23, DIP2, CCT8, SDS24, MEP1, KEM1, CAT1, CAALFM_C307670WA, ECM4, SNF4, GAL4, CDS1, CMP1, RTG1, TPK2, CAS4, FGR15, CPH1, FAB1, ATG5, ERG1, RAV2, BRE1, FGR24, GAL10,
ADR1, TPS2, RIM15, FGR6-4, SNT1, ECM25, PGA26, CSC25, RFG1, CLA4, MAL2, SNF5, PDE2, MOB2, FGR34, PTC8, CAALFM_CR08050CA, KIP4, GPI7, RIM101, FBP1, SET3, FGR18, TFG1, FGR51,
SNQ2, CAALFM_C505510CA, SSK1, KRE5, VPS52, RHB1, CDC19, ECM33, ERG13, FGR17, CAALFM_C402670WA, CBK1, DDR48, PMT1, SKN7, RAS2, UME6, CAALFM_CR01130WA, HYM1, CHT2, FGR50, FGR6-3, RTG3, MEP2, GLN3,
CHO1, BUD20, SHE3, BNI1, MIG1, HGT12, CDC5, CSI2, RPO21, UBR1, ASH1, KIC1, DCK2, FGR47, CAALFM_C302290WA, FGR38, WAL1, BRG1, IRS4, TUP1, GPR1, PHO4, RNR1, FGR10, CGA1,
TSC11, PEP7, CAALFM_CR03180WA, MP65, DSE1, FGR37, CST20, GCN1, SRG1, CAALFM_C110880WA, OLE1, VMA7, CAALFM_CR07570WA, SPT6, HST7, EDC3, SMC5, GOA1, CSR1, AFT2, CAALFM_CR08680CA, RDI1, FTR1, ALO1, ZCF23,
VPS34, ATG1, AHR1, PMT6, CAALFM_C103870CA, MYO5, VPS41, NRG2, MHP1, ERG5, VRP1, RPL6, OCH1, CPP1, POB3, MBF1, CAALFM_C302760CA, DYN1, FET99, CCR4, KOG1, BCY1, NRG1, HDA1, RSR1,
FET33, SIN3, CRZ1, ARC40, FGR14, PIN4, FRP1, ARP2, FGR23, MLT1, GLR1

GO term: cellular response to nutrient levels
Any process that results in a change in state or activity of a cell (in terms of movement, secretion, enzyme production, gene expression, etc.) as a result of a stimulus reflecting the presence, absence, or concentration of nutrients.
Identifier: GO:0031669
Parent terms: is a response to nutrient levels; is a cellular response to stimulus
Child terms with annotated genes: cellular response to starvation (252); cellular response to nutrient (13); cellular response to nitrogen levels (15)
